HOXD10 (homeobox D10)
Homo sapiens, ChEA3 tissue library, all tissues

Content: genes co-expressed with the factor in samples of this tissue

Co-expressed genes (300):
HOXD9 AC009336.19 MEOX2 HOXD11 RP6-24A23.6 DKK2 HOXD4 SIX1 IRS4 PNMA5 HOXD13 SOSTDC1 FZD1 SCN4B CDC50B HOXD1 HOXD3 KLHL15 POU4F2 TMTC2 TBX2 EMILIN3 HOXC4 ZNF711 HOXD8
WIF1 HOXC11 ADAMTSL1 NR2F2 MEOX1 EPHA5 SMC1A FOXC1 ADRA1D BCOR AC073135.3 HOXC12 SIX4 SPEN KRT40 COL5A2 HOXA11 ZNF703 SCML1 EDNRA PCDHGB1 HOXC10 PIP5K1A HOXB6 GSC
TGFB2 KDM5C PRKD3 NR2F1 PKDCC UBA2 AMOTL1 BRD2 ADGRA3 PRKDC MAGEA4 ANXA1 LIPI KANK4 NFATC4 HOXB3 TICRR UGT3A2 RPS4X HOXB9 EBF2 POLE GRP SLFN11 LOXHD1
C1QL2 SH3PXD2A UNC5B GTF3C1 HNRNPUL1 UBA1 TSPAN9 HOXA10 ESPL1 OSR1 PRDM6 PARP1 CTAG2 TRRAP CDK16 ILF3 SRCAP HUWE1 RNF40 KIF26A HNRNPU MKI67 DDX11 FKBP10 EEF2
KHSRP SF3B3 MDC1 DDX39B MARCHF11 MCM3AP MYBBP1A CDH23 PRPF8 HOXA13 NUP205 SRRM2 PRC1 HSPA12A TRMT9B ADGRA2 TNPO2 PRRC2B FUS MAZ TBX18 HNRNPL LMNB2 KIF7 ENPP6
TCOF1 IQGAP3 AMOT TRIO TNFRSF19 POGLUT3 ECEL1 FBXO17 NID1 RAC3 PRRC2A MTA1 RP13-16H11.9 ANKRD26P1 NSD1 CSNK1E ACIN1 URB2 PPP5C NCAPD3 RPL4 UBR4 HOXC6 TASOR2 TOMM20
CHD3 PRICKLE1 SAMD11 INTS3 CBLB E2F1 PTBP1 GCN1 EXO1 URB1 MNX1 SERBP1 SAMD4B ANKRD52 ISL2 CACNA1G DDR2 SFPQ SSRP1 ADAMTS1 HOXA5 ZNF768 CDKN2A RP5-862P8.2 HOXC13
SENP3 GSTM3P1 KCTD15 COL16A1 DHFR ICMT NUP133 MCM4 CNOT1 TSPEAR U2AF2 FIBCD1 HCFC1 NKX2-4 CAD WDR62 GAS1 SMG5 TLE1 TANC1 POLR2A LINC02693 ZNF507 DDX17 TWIST1
AKT2 KHDC4 PWP2 RRP1B TPTE2 UBAP2L PRPS1 COCH SELENON IPO5 NEMP1 CDC25A PRCC DHX9 KPNB1 TFAP2A GLT8D2 CCT3 TAF15 BDP1 ZNF664 ANKRD30BL HERC2P2 HEATR1 NCR3LG1
LARP1 EPB41L2 SKI SPRY2 XG SETD1A OSR2 SRRT PKP1 NUP153 HOXA9 POLA1 FOXM1 EGFLAM TRAP1 CRTAP FANCI CNOT3 AL589743.1 NONO MARVELD1 C1QBP HOXB8 STRN4 MTHFD1
GANAB PCOLCE NCAPD2 GEMIN4 RBBP7 PRCD EIF4G1 ATF4 HNRNPA3 LTBP4 LRP3 DDX42 ALDH1A1 ZNF598 RNF144A CAPRIN1 PTK7 HAND2 HOXA6 PTPN13 PHF2P2 MBD3 OLFML1 CTPS1 TFDP1
NUCKS1 ATAD3A LAMC1 RARG RPL12 EVC RSU1 MPRIP ADGRG2 ATN1 PES1 MBTPS1 PHB2 COL14A1 DIDO1 DROSHA CHERP CDT1 RPS2 ZCCHC14 INCENP DVL3 UBE3C ALCAM KAT2A
